fructose:sodium symporter activity
Gallus gallus, Gene Ontology annotations

Enables the transfer of a solute or solutes from one side of a membrane to the other according to the reaction: D-fructose(out) + Na+(out) = D-fructose(in) + Na+(in).

Identifier: GO:0140930
Parent terms: is a fructose transmembrane transporter activity; is a carbohydrate:monoatomic cation symporter activity; is a solute:sodium symporter activity
Aspect: molecular function
Evidence codes: IBA biological aspect of ancestor; IEA electronic annotation

Genes annotated directly (1):
- SLC5A10 (solute carrier family 5 member 10): enables, IBA; IEA
